positive regulation of cardiocyte differentiation (GO:1905209)
Mus musculus, miEAA, GO Annotations indirect mature

microRNAs (7):
- mmu-miR-466d-3p
- mmu-miR-374c-5p
- mmu-miR-466a-3p
- mmu-miR-466e-3p
- mmu-miR-297b-3p
- mmu-miR-1955-3p
- mmu-miR-467g
